Organism: Homo sapiens
Source: Probes & Drugs

Targets (24):
- TOP2B (DNA topoisomerase II beta): cellular pActivity 6.23
- SLC47A1 (solute carrier family 47 member 1): cellular pActivity 5.89
- NFE2L2 (NFE2 like bZIP transcription factor 2): biochemical pActivity 5.43
- CYP3A4 (cytochrome P450 family 3 subfamily A member 4): cellular pActivity 5.82
- TOP1 (DNA topoisomerase I): inhibitor; biochemical pActivity 5.97; cellular pActivity 5.88; drug target
- SLC47A2 (solute carrier family 47 member 2): cellular pActivity 5.07
- TOP2A (DNA topoisomerase II alpha): cellular pActivity 6.23
- HIF1A (hypoxia inducible factor 1 subunit alpha): biochemical pActivity 6.6; cellular pActivity 7.57
- MEN1 (menin 1): biochemical pActivity 4.9
- EPAS1 (endothelial PAS domain protein 1): cellular pActivity 7.15
- KMT2A (lysine methyltransferase 2A): biochemical pActivity 4.35
- BRCA1 (BRCA1 DNA repair associated): biochemical pActivity 5.2
- LMNA (lamin A/C): biochemical pActivity 6.6
- GLF: biochemical pActivity 5.16
- MAPT (microtubule associated protein tau): biochemical pActivity 4.55
- KEAP1 (kelch like ECH associated protein 1): biochemical pActivity 5.43
- SLC22A2 (solute carrier family 22 member 2): cellular pActivity 4.21
- LEF: biochemical pActivity 5.5
- RORC (RAR related orphan receptor C): biochemical pActivity 5.32
- IMPA1 (inositol monophosphatase 1): biochemical pActivity 4.55
- TOP1MT (DNA topoisomerase I mitochondrial): inhibitor
- HBB (hemoglobin subunit beta): biochemical pActivity 4.9
- CASP7 (caspase 7): biochemical pActivity 5.25
- CASP1 (caspase 1): biochemical pActivity 5.25

Compound: TOPOTECAN
